Organism: Homo sapiens
Source: Enrichr library Rummagene kinases
Set type: gene sets mined from supplementary tables of open-access papers
Resource: https://rummagene.com/

Genes (26):
EGFR, CSF1R, DAXX, DOT1L, CTCF, CREBBP, EPHB1, EPHA3, ERBB3, DDR2, CTNNA1, CIC, TENT5C, ERBB2, ERG, EMSY, CRLF2, EPHA5, AMER1, ESR1, EP300, CRKL, EZH2, DNMT3A, ERBB4,
CTNNB1

Gene set: PMC6343723-kcbt-20-02-1523849-s001.docx-2-CHUK CHUK
Study: PMC6343723
